# Hoxa11 (homeobox A11)

Organism: Mus musculus
Source: ChIP-Atlas target genes
Method: ChIP-seq peaks within 5 kb of the transcription start site, averaged over public experiments; at most 1,000 genes are listed

Genes ranked by mean peak score (1000):
F830045P16Rik, Tcstv3, Mbp, Trim2, Cldn34d, Stra6l, Hoxb4, Hoxb3, Brox, Aida, Hoxc6, Hoxc5, Wnt5a, Lrrc18, Fbxl2, Lpar1, Tbx15, Lrrtm4, Lmo2, Gja8, Sgms1, Cdh3, Hoxd9, Slc14a1, Hoxc4,
Hoxb8, Hoxb7, Arhgap10, C330018D20Rik, Myo10, Ptgdr, Hoxa4, Sub1, 4930558K02Rik, Pth1r, Pard6g, Abhd6, Gm973, Pgghg, Hibadh, Ptprr, Zfp64, Fhad1, Cldn10, Krtap19-1, Chchd2l2, Ttc3, Pigp, B3gnt7, Gsx2,
Hand1, Cited2, Tbx18, Gpr84, Hoxa9, Bdnf, Dnaja4, Prrx1, Slc25a17, Grhl3, Meis3, Sulf2, Hkdc1, Pbx3, Rnf220, Mecom, Ammecr1l, Hoxa7, Naa40, Or6p1, Cabcoco1, Nrarp, Mcub, Plekhf2, Pik3cd,
Chka, Timp3, Coch, Hoxa3, Pxdn, Arhgap28, Tex14, Bcor, Fmo6, Ntmt2, Nid2, Runx1t1, Pbk, Trak1, Cartpt, Slc35g1, Cpa2, Slc27a6, Dlg2, Stat5b, Cd44, Mapre1, Sesn1, Nck2, Abca8b,
Prkar1a, Hmgcll1, Lama3, Pogk, Phc2, Plekhg1, Cbx8, Nsmce3, Sulf1, Gja5, Vegfd, Wipf1, Pknox2, Aldh1a2, Kif13a, Fstl1, Setdb2, Gm45935, Cab39l, Cacna1c, C1d, Map2k6, Abca5, Tfeb, Skap1,
Fzd10, Lemd2, Atp1b3, Gse1, Rps6ka6, Tmem125, Creb5, Hmgxb4, Esp1, Smad5, Gab2, Tmem132c, Svep1, Eya2, Adgb, Asmt, Calml4, Cacna1e, Taf12, Sdr42e1, Mab21l2, Zfp821, Hoxd3, Dpysl3, Defb11,
Satb2, Disp1, Col9a1, Srp19, Psma8, F11r, Hspb8, Ppp3ca, Ttc39b, Shisal1, Tll1, Scmh1, Tmt1a2, Methig1, Gdf11, H4c11, Slc1a3, Gm19774, Nfil3, Pitx2, Msx1, Thsd4, Fam53b, Dnajc6, Ccdc33,
Zbtb10, Clec14a, Art3, Pag1, Pde3a, Pccb, Armc2, Ankrd10, Ablim1, Irgm2, Gpc3, Erg, Cerkl, Hoxa6, Alx3, Kremen1, Sez6, Tti2, Epha3, Itprip, Atf4, Kbtbd11, Dusp6, Angptl7, Lix1,
Stim2, Bambi, Ergic2, Ostf1, Nmrk1, Arhgap15, Id1, Fank1, Dhx32, Tspan32, Kpna7, Tmem131, Mrgprh, Mas1, Tnrc18, Tle3, Macroh2a1, Slc7a11, Or13a22, Rhbdd3, Ewsr1, Akap9, C2cd4b, Prss32, Edrf1,
Actrt2, BC052040, Kdm3b, Asprv1, Fam110b, Smoc1, Ppfibp2, Ripor2, Vil1, Pitrm1, Slc60a2c, Sspn, Hoxd11, Arpp21, Smim11, Papss1, Man1a, Krtap5-3, Ptms, Shox2, Or5k1b, Rnf125, Inip, Tmem144, Tprkb,
Nat8f1, Frem1, H3c15, H3c14, Fam169b, Mlycd, Eml1, Stn1, Slc16a10, Insyn2b, Tle1, Il31ra, Foxp2, Nr6a1, Nxph4, Ptk7, Dipk1c, Ms4a12, Zfp628, Gmnc, Pld1, Lrig3, Pdlim3, Arsj, Ssbp2,
Hoxa5, Rfk, Mllt10, Cacna1d, Pierce2, Ccpg1, Nherf2, Lingo1, Coq10a, Cnr2, Fam24a, Gm5127, Gdf5, Casp7, Lrp4, Ptn, Wdr7, Cyth3, Wnt11, Crybg1, Stra8, Gpr4, Cdh12, Commd6, Them7,
Sst, Shisa3, Gdf10, Rprm, 4930564D02Rik, Lcmt2, Mapda, Zdhhc7, Cdc50b, Hoxa10, Cdh20, Slc16a7, Fzd2, Syne1, Ccr2, Cpa1, Or13p4, Il16, Angptl2, Krt87, Ahcyl2, Fzd8, Hoxa11, Pitpnc1, Slc35a1,
Lhfp, Tle2, Sh3bp5, Hes1, Zfyve27, Ppp2r3a, Ifit3b, Kpna1, Skida1, Fli1, Farp1, Stox2, Slc26a7, Apol7b, Trim23, Trappc13, Tanc1, Shld3, Krt39, Dlgap4, Greb1, Gja1, Etnppl, Aknad1, Ghr,
Adpgk, Cacnb2, Elk3, Cdc42bpa, Yap1, Nfkb1, Plpp3, Ahi1, Fgd4, Agmat, Twf1, Krt8, Chl1, Sdk2, Ccnd1, Lgsn, Lpar6, Cdc5l, Chmp2b, Eml4, Sgcz, Dchs1, Prr5l, Ints6, Or11m3,
Poc1a, Eps15l1, Hmcn1, Pde1a, Ciroz, Dhrs3, Stra6, Rcan1, Hsd17b11, Prpf4b, Or5aq6, Tnfaip8, Phox2b, Fnbp4, Tmtc2, Klhdc9, Thra, Plekha1, Wipi2, Or6c213, Lima1, Abr, Cxcl3, Cxcl15, Sox5,
Pdia5, Gid4, Rassf9, Papss2, Sgce, Peg10, Sema3c, Spint2, Dao, Aard, Igf2r, Grhl1, Gas2, Fancf, Met, Zfp608, Pkd2l2, Pctp, Irs2, Ptgr3, Tshz1, Schip1, Dennd1b, Hadh, Shc1,
Cks1b, Ccdc181, Nck1, Kctd1, Uts2b, Mbnl1, Smad2, Aff2, P2rx7, Gm5148, Zbtb16, Pik3c2a, Mettl2, Sp2, Scp2d1, Ift70b, Hax1, Dlx2, Lhx5, Hsd11b2, Synpo, Dock9, Prox1, Pdlim5, Ndufs4,
Alyref2, Cttnbp2nl, Mllt3, Vcam1, Vax2, Tiam1, Lmntd1, Krt35, Cd83, Spag17, Jade2, Epha4, Trim55, Gpkow, Gulp1, Slc40a1, Frzb, Larp1, Spag16, Rbm25, Taf7l, Tmsb10, Ccdc174, Trip4, Csnk1g1,
Apobec2, Scn11a, Mrpl23, Lratd2, H4f16, H2aj, Kcnd2, Vgll4, Nfam1, Lurap1l, Psmg2, Cep76, Zpbp, Spmip7, Kbtbd12, Gcnt2, Phc3, Plscr4, Kmt5c, Usp3, Zhx2, Arl14epl, Eogt, Pcdh18, Fgf9,
Srsf7, Gfra3, Esr1, Afap1l1, Selenos, Crlf1, Zfp521, Ttr, Prex2, Acbd5, Hes5, Or6c88, Prss43, Hoxa2, Hoxa1, Grip1, C2cd5, Gjc1, Dcn, Ptk2, Deup1, Atp1a2, Wif1, Mamdc2, Rab5b,
Bhlhe22, Smc6, Pick1, Gen1, Spry2, Il13, Magi1, Rab28, Mapk6, Ubqln2, Bahcc1, Xkr5, Pla2g12b, Ndnf, Kcne1, Blnk, Tbc1d15, BC107364, Slc25a33, Mmp28, Mcc, Mycn, Zdbf2, Syt13, 2310009B15Rik,
Frmd6, Ankrd13b, Galnt5, Fam13b, Svopl, Pou2f1, Mycbpap, A930009A15Rik, Fmnl2, Slc44a1, Acot11, Tmco5a, Zfp146, Slc39a12, Fat4, Rere, Efna5, Nedd9, Bzw2, Ankmy2, Jmy, Tle4, Stom, Mynn, Actrt3,
Map3k1, Lxn, Cldnd2, Pkdcc, Celf2, Klf5, Rprml, H2-DMa, Brd2, Meox2, Cobll1, Il5ra, Ddx4, Olfml3, Nadk2, Dmrt3, Msl2, Kdm6b, Chn2, Zcchc17, Sfrp5, Tbc1d22a, Kif26b, Cep135, Hoxd4,
Smarca2, Asb4, Lgals12, Pgpep1l, Ccnd2, Unc13c, Ccdc202, Gmds, Emb, Rex1bd, Nnat, Gdf6, Cfap73, Nfyc, Enho, Krtap4-27, Stambpl1, Prom1, H2bc14, Zfp51, Ttc6, Gsg1, Hand2, Akr1b8, Ssb,
Dusp23, Snx6, Padi3, Creb3l2, Cutc, Cox15, Tab2, Duxf4, Emx2, Rel, Lmo4, Cep41, Atp5mc2, Vmn1r39, Ralgps2, E4f1, Ptpn14, Abtb2, Kcne5, Rarg, Ado, Bnip3, Arg1, Tac1, Gng2,
Dlgap1, Sp3, Hdgf, Smco4, Rdm1, Gm5165, Pdgfa, Filip1l, Comtd1, A430057M04Rik, Tbx3, Msx2, Cadps2, Tnfrsf12a, Thoc6, Hcfc1r1, Fmo1, Phf20, Ctnna3, Aff3, Oxr1, Trappc5, Phactr3, Fcor, Lhx2,
Glce, Man1a2, Pakap, Glipr1l3, Caps2, Mink1, Egfl6, Opcml, Marchf3, Gli3, Dusp4, Fmc1, Plin3, Flrt3, Slc38a8, Trp53bp2, Pla2g4a, Vamp8, Casp4, Leo1, Erp27, Tbx20, Alyreffm8, Alyreffm7, Alyreffm6,
Nhs, Mdfic, H2bc6, H1f4, Itprid2, Gtf3c6, Shroom2, Mafb, Akap11, Nfib, Ak1, Arhgef17, Znrf1, Zic5, Prlr, Gsta13, Fry, Antxrl, Slc41a3, Hoxc9, Rcn3, Pcnx4, Zfp512b, P4ha3, Chac2,
Alcam, Oasl1, Igdcc3, Meltf, Arl13a, Nckap5, Tfdp2, Ptprj, Lemd3, Abca4, Tmem119, Csrnp3, Ltbp1, Btbd7, Mtmr11, Cer1, Cd79b, Anapc1, Lrrk2, Ncald, Ddx5, Cep95, Mnd1, Spmip9, Cdkn1a,
Dleu7, Rgmb, Prrc2b, Dcdc5, Tafa1, Ssh2, Rai1, Pbx2, Gpsm3, Fmn1, Gm4861, Eapp, T2, Gtsf1, Limch1, Elf1, Clpsl2, Pde7b, Rubcn, Fyttd1, Myo1b, Angpt2, Eif2b2, Zpld1, Dppa1,
Kcnj15, Cdh2, Atg10, Ankdd1a, Nrtn, Cdh10, Ctbp2, Tdo2, Ndst4, Calcrl, Gm38499, Fgf3, Ppef2, Stat3, Recql, Lum, Golt1b, Peli2, Rprd2, Cemip2, Sh3glb2, Nap1l4, Miga2, Dbn1, Rac1,
Mideas, Pnma8c, Dad1, Abhd4, Mtch2, Tenm3, Tox, Phldb1, Pabpc2, Nfia, Nlrp10, Eif3f, Lhx9, Gpr137b, Ugt1a7c, Niban1, Prkd3, Hook1, Or2f1b, Ets2, Tnks2, Sema3a, Lmx1b, Rarb, Pwwp3a,
Sdcbp, Lrrn3, Itgb5, Tbc1d16, Ccdc40, Zbtb18, Osbp, Crybb1, Map2, Vtcn1, Myrfl, Toporsl, Gnal, Ntaq1, Wdr41, Cdc20b, Trim8, Dnah6, Taf11, Gpr22, Anks1, Gpr12, Atf7ip2, Nr5a2, Lingo2,
Lats2, Laptm4b, Bcl11a, Ptpn20, Plce1, Prss1, Lama2, Clcn3, Nsun3, Rims2, Nebl, Cic, Dnajc16, Lta4h, H3c2, H2bc3, H2ac4, Gm614, Fstl5, Lrrc10, BC028528, Aph1a, Lepr, Bmpr1b, Mark1,
Zfp217, Sesn3, Arid1a, Sycp2l, Ubxn2a, Elmo2, Cstf2t, Arid5b, Limk2, Flnb, Elovl4, Ptx3, Wwc2, Rps27l, Gpsm1, Dnajb4, Usp53, Phyhip, Gtf2a1l, Cdk5rap2, Zfp385b, Ramp2, Scpppq1, Fryl, Tmeff1,
Mlf2, Mgat4c, Gsto2, Usf3, Zfp319, Usb1, Cth, Smim48, Wdr89, Fabp1, Pnrc1, Lsm6, Slc14a2, Scgb1b27, Slc6a12, Aktip, D930020B18Rik, Gm45521, Cytip, Arfgef3, Meox1, Spire1, Ptprg, Nhsl1, Miso1,
Cd2ap, Ccdc167, Ank2, Pola2, Rorb, Arid2, Ahctf1, Rin2, Pbx1, Atp6v1e2, Ajuba, Usp16, Maf, Vmn1r2, Nat8, Rffl, Sgk3, Hoxd8, Opn5, Ip6k3, Zswim4, Ttc22, Tnfsf15, Nipal2, Nfatc2,
Ccn4, Ythdc1, Iqschfp, Iqcj, Exosc8, Alg5, Gja3, Dchs2, Pex5l, Ifit3, Utp15, Ankra2, Tnfsf4, Pappa, Hmgn2, Cenpc1, Lrrc17, Iqgap1, Mpeg1, Serpinb13, Flrt1, Fcer1g, Mov10, Ddc, Chd1,
Adm, Ntf3, Lpcat2, Shisa5, Robo2, Zmynd8, Csf2ra, Prkg1, Txndc5, Nudt1, Dlc1, Rtn4r, Csf1, Zc3h12c, Zfp33b, Shb, Mpp7, Vamp9, Hgh1, Zbtb5, Lsm14b, Cdkn2aip, Baz1a, Hjurp, A730008H23Rik
